Organism: Homo sapiens
Source: miEAA, miRWalk GO mature

microRNAs (18):
- hsa-miR-26b-5p
- hsa-miR-29b-3p
- hsa-miR-373-3p
- hsa-miR-34c-5p
- hsa-miR-335-5p
- hsa-miR-30a-5p
- hsa-miR-15a-5p
- hsa-miR-520b-3p
- hsa-miR-196b-5p
- hsa-miR-409-3p
- hsa-miR-34a-5p
- hsa-miR-128-3p
- hsa-miR-16-5p
- hsa-miR-1-3p
- hsa-miR-15b-5p
- hsa-miR-375-3p
- hsa-miR-124-3p
- hsa-miR-877-3p

microRNA set: GO0019882 antigen processing and presentation
